PMC7929421 F3
Homo sapiens, Enrichr library PFOCR Pathways 2023

Study: PMC7929421
Set type: genes read from a pathway figure of a published paper
Resource: https://pfocr.wikipathways.org/

Genes (16):
- TLR3 (toll like receptor 3)
- MYD88 (MYD88 innate immune signal transduction adaptor)
- TLR8 (toll like receptor 8)
- TLR7 (toll like receptor 7)
- TBK1 (TANK binding kinase 1)
- TRAF3 (TNF receptor associated factor 3)
- TRAF6 (TNF receptor associated factor 6)
- TLR9 (toll like receptor 9)
- TAB3 (TGF-beta activated kinase 1 (MAP3K7) binding protein 3)
- IRF3 (interferon regulatory factor 3)
- TAB1 (TGF-beta activated kinase 1 (MAP3K7) binding protein 1)
- TLR2 (toll like receptor 2)
- IRAK4 (interleukin 1 receptor associated kinase 4)
- IRF7 (interferon regulatory factor 7)
- NOX4 (NADPH oxidase 4)
- TAB2 (TGF-beta activated kinase 1 (MAP3K7) binding protein 2)
